persistent Mullerian duct syndrome
Homo sapiens, GenCC gene-disease validity submissions

Identifier: MONDO:0009857

Genes (2):
- AMH (anti-Mullerian hormone): strong (autosomal recessive, Labcorp Genetics (formerly Invitae)) PMID:1483695 PMID:8162013; supportive (autosomal recessive, Orphanet) PMID:23295284; strong (autosomal recessive, PanelApp Australia) PMID:32172781
- AMHR2 (anti-Mullerian hormone receptor type 2): strong (autosomal recessive, Ambry Genetics); strong (autosomal recessive, Labcorp Genetics (formerly Invitae)) PMID:249214 PMID:251078; definitive (autosomal recessive, Laboratory for Molecular Medicine); supportive (autosomal recessive, Orphanet) PMID:23295284; 1 more
